Relations of Homo sapiens DBNDD2 in MSigDB transcription factor motif sets, through Pathway Commons

DBNDD2 has its expression controlled by AR; ESR1; FOXF2; FOXO1; FOXO4; MECOM; MEF2A; PAX4; STAT5B; TFCP2; ZEB1.